GO term: oxidoreductase activity, acting on a sulfur group of donors, disulfide as acceptor
Species: Rattus norvegicus
Database: Gene Ontology annotations
Description: Catalysis of an oxidation-reduction (redox) reaction in which a sulfur-containing group acts as a hydrogen or electron donor and reduces disulfide.
Identifier: GO:0016671
Synonyms: oxidoreductase activity, acting on sulphur group of donors, disulphide as acceptor
Parent terms: is a oxidoreductase activity, acting on a sulfur group of donors
Child terms with annotated genes: peptide-methionine (S)-S-oxide reductase activity (2); protein-disulfide reductase (glutathione) activity (4); peptide-methionine (R)-S-oxide reductase activity (4); L-methionine (S)-S-oxide reductase activity (1); L-methionine (R)-S-oxide reductase activity (3)
Aspect: molecular function
Evidence codes: IBA biological aspect of ancestor; IEA electronic annotation; ISO sequence orthology; ISS sequence or structural similarity

Genes annotated directly (5):
- Dnajc10 (DnaJ heat shock protein family (Hsp40) member C10): enables, ISS; IBA; ISO
- Ifi30 (IFI30, lysosomal thiol reductase): enables, IEA; ISS; ISO
- Msrb2 (methionine sulfoxide reductase B2): enables, IEA
- Msrb3 (methionine sulfoxide reductase B3): enables, IEA
- Txn2 (thioredoxin 2): enables, ISO

Further genes annotated to more specific terms (5):
Clic3, Msra, Msrb1, Pdia3, Txndc12
